Heavy Chain Disease
Homo sapiens, DisGeNET, all sources

UMLS: C0018852
Class: Neoplastic Process

Score below 0.1, mostly text-mined (6):
- DIH1 (diaphragmatic hernia 1)
- IGHG3 (immunoglobulin heavy constant gamma 3 (G3m marker))
- ASAH2 (N-acylsphingosine amidohydrolase 2)
- CD79A (CD79a molecule)
- MAL (mal, T cell differentiation protein (MAL blood group))
- STAT3 (signal transducer and activator of transcription 3)
